microRNA set: TSKU
Species: Homo sapiens
Database: miEAA, miRTarBase mature

microRNAs (107):
hsa-miR-4469, hsa-miR-4667-3p, hsa-miR-519c-3p, hsa-miR-3150b-3p, hsa-miR-26b-5p, hsa-miR-4499, hsa-miR-769-5p, hsa-miR-106a-5p, hsa-miR-33a-5p, hsa-miR-4435, hsa-miR-3675-3p, hsa-miR-1248, hsa-miR-6741-3p, hsa-miR-6868-3p, hsa-miR-6885-3p, hsa-miR-7106-5p, hsa-miR-3689a-3p, hsa-miR-183-5p, hsa-miR-6833-3p, hsa-miR-20b-5p, hsa-miR-4311, hsa-miR-4492, hsa-miR-3612, hsa-miR-1237-3p, hsa-miR-149-3p,
hsa-miR-3140-3p, hsa-miR-6873-3p, hsa-miR-4728-5p, hsa-miR-642a-5p, hsa-miR-519d-3p, hsa-miR-20a-5p, hsa-miR-1470, hsa-miR-331-3p, hsa-miR-4694-5p, hsa-miR-6785-5p, hsa-miR-4463, hsa-miR-4511, hsa-miR-762, hsa-miR-4755-5p, hsa-miR-1182, hsa-miR-96-5p, hsa-miR-93-5p, hsa-miR-6810-3p, hsa-miR-7978, hsa-miR-4685-3p, hsa-miR-940, hsa-miR-30b-3p, hsa-miR-1271-5p, hsa-miR-519a-3p, hsa-miR-106b-5p,
hsa-miR-151a-3p, hsa-miR-519b-3p, hsa-miR-6808-5p, hsa-miR-650, hsa-miR-196a-5p, hsa-miR-6817-3p, hsa-miR-33b-5p, hsa-miR-7113-3p, hsa-miR-3689b-3p, hsa-miR-3938, hsa-miR-3916, hsa-miR-3154, hsa-miR-3125, hsa-miR-6893-5p, hsa-miR-339-5p, hsa-miR-3190-5p, hsa-miR-6779-5p, hsa-miR-5006-3p, hsa-miR-3667-3p, hsa-miR-1273h-5p, hsa-miR-4768-5p, hsa-miR-17-5p, hsa-miR-4784, hsa-miR-5088-3p, hsa-miR-5787,
hsa-miR-6867-3p, hsa-miR-5001-5p, hsa-miR-193b-3p, hsa-miR-193a-3p, hsa-miR-7110-3p, hsa-miR-4505, hsa-miR-4286, hsa-miR-4498, hsa-miR-1827, hsa-miR-4722-5p, hsa-miR-3689c, hsa-miR-3192-5p, hsa-miR-4287, hsa-miR-877-5p, hsa-miR-6801-3p, hsa-miR-6870-3p, hsa-miR-6866-5p, hsa-miR-670-5p, hsa-miR-6809-3p, hsa-miR-6883-5p, hsa-miR-7-5p, hsa-miR-6780a-5p, hsa-miR-526b-3p, hsa-miR-6875-3p, hsa-miR-4446-5p,
hsa-miR-1252-5p, hsa-miR-6845-3p, hsa-miR-6799-5p, hsa-miR-4803, hsa-miR-3124-3p, hsa-miR-124-3p, hsa-miR-6859-5p
